Organism: Homo sapiens
Source: Gene Ontology annotations
Aspect: biological process
Further genes annotated only to more specific terms: 507
Evidence codes: IEA electronic annotation

Genes annotated directly (2):
- AFDN (afadin, adherens junction formation factor): involved in, IEA
- MYO9A (myosin IXA): involved in, IEA

GO term: cell junction organization
A process that is carried out at the cellular level which results in the assembly, arrangement of constituent parts, or disassembly of a cell junction. A cell junction is a specialized region of connection between two cells or between a cell and the extracellular matrix.
Identifier: GO:0034330
Synonyms: cell junction assembly and maintenance; cell junction organisation
Parent terms: is a cellular component organization
Child terms with annotated genes: cell junction assembly (267); cell junction maintenance (61); cell-cell junction organization (151); synapse organization (344); cell-substrate junction organization (35); cell junction disassembly (16)
